# Palindromic rheumatism

Organism: Homo sapiens
Source: DisGeNET, all sources
Class: Disease or Syndrome

Score below 0.1, mostly text-mined (14):
MEFV IL1B STS CRYGD HLA-A HLA-DRB1 TNF TNFRSF1A TNFRSF1B VIM PADI4 PTPN22 PYCARD AGBL2

UMLS: C0085574
